ZNF711 (ZFX family zinc finger ZNF711)
Homo sapiens, TransmiR v3, ChIP-seq

Level 1: binding at a predicted promoter (190):
hsa-mir-1302-9, hsa-mir-4466, hsa-mir-4297, hsa-mir-1288, hsa-mir-3671, hsa-mir-604, hsa-mir-12132, hsa-mir-10394, hsa-let-7b, hsa-mir-12115, hsa-mir-425, hsa-mir-7703, hsa-mir-12121, hsa-mir-1843, hsa-mir-1248, hsa-mir-4641, hsa-mir-4755, hsa-mir-1205, hsa-mir-5696, hsa-mir-338, hsa-mir-1234, hsa-mir-4515, hsa-mir-1184-1, hsa-mir-12129, hsa-mir-4754,
hsa-mir-7155, hsa-mir-4665, hsa-mir-3913-1, hsa-mir-3659, hsa-mir-6505, hsa-mir-1281, hsa-mir-6880, hsa-mir-3926-1, hsa-mir-4441, hsa-mir-550a-1, hsa-mir-718, hsa-mir-139, hsa-mir-101-1, hsa-mir-548ak, hsa-mir-3134, hsa-mir-10395, hsa-mir-12135, hsa-mir-2861, hsa-mir-4440, hsa-mir-7-2, hsa-mir-4794, hsa-mir-760, hsa-mir-2467, hsa-mir-6529, hsa-mir-26a-1,
hsa-mir-181d, hsa-mir-548f-3, hsa-mir-4672, hsa-mir-9718, hsa-mir-3665, hsa-mir-605, hsa-mir-6743, hsa-mir-8075, hsa-mir-4737, hsa-mir-3153, hsa-mir-10397, hsa-mir-3180-5, hsa-mir-342, hsa-mir-4633, hsa-mir-1206, hsa-mir-4763, hsa-mir-33a, hsa-mir-4500, hsa-mir-4469, hsa-mir-548bb, hsa-mir-1289-1, hsa-mir-4796, hsa-mir-6835, hsa-mir-6858, hsa-mir-181c,
hsa-mir-4669, hsa-mir-4753, hsa-mir-1243, hsa-mir-4678, hsa-mir-1302-3, hsa-mir-9851, hsa-mir-659, hsa-mir-4508, hsa-mir-4757, hsa-mir-7112, hsa-mir-5194, hsa-mir-3677, hsa-mir-129-2, hsa-mir-12130, hsa-mir-8057, hsa-mir-1184-3, hsa-mir-1915, hsa-let-7a-3, hsa-mir-3170, hsa-mir-190a, hsa-mir-3940, hsa-mir-6810, hsa-mir-3714, hsa-mir-657, hsa-mir-6516,
hsa-mir-940, hsa-mir-1284, hsa-mir-4642, hsa-mir-1225, hsa-mir-3180-2, hsa-mir-4505, hsa-mir-3619, hsa-mir-3610, hsa-mir-4296, hsa-mir-3180-3, hsa-mir-3913-2, hsa-mir-563, hsa-mir-12122, hsa-mir-4712, hsa-mir-424, hsa-mir-3161, hsa-mir-3180-4, hsa-mir-6859-2, hsa-mir-3132, hsa-mir-4683, hsa-mir-1272, hsa-mir-7-1, hsa-mir-1179, hsa-mir-3908, hsa-mir-4514,
hsa-mir-6792, hsa-mir-191, hsa-mir-6770-2, hsa-mir-503, hsa-mir-3661, hsa-mir-4486, hsa-mir-6765, hsa-mir-1913, hsa-mir-4731, hsa-mir-3174, hsa-mir-548t, hsa-mir-3912, hsa-mir-1224, hsa-mir-1303, hsa-mir-30d, hsa-mir-12127, hsa-mir-30b, hsa-mir-10399, hsa-mir-185, hsa-mir-1184-2, hsa-mir-12119, hsa-mir-9-2, hsa-mir-12114, hsa-mir-3960, hsa-mir-6720,
hsa-mir-5693, hsa-mir-146b, hsa-mir-4304, hsa-mir-5584, hsa-mir-320b-1, hsa-mir-10523, hsa-mir-8082, hsa-mir-6782, hsa-mir-938, hsa-mir-6129, hsa-mir-922, hsa-mir-6815, hsa-mir-3909, hsa-mir-128-1, hsa-mir-5703, hsa-mir-3183, hsa-mir-4442, hsa-mir-4802, hsa-mir-3679, hsa-mir-3180-1, hsa-mir-6756, hsa-mir-3667, hsa-mir-6073, hsa-mir-1207, hsa-mir-568,
hsa-mir-4746, hsa-mir-1302-10, hsa-mir-149, hsa-mir-1538, hsa-mir-548h-3, hsa-mir-4322, hsa-mir-670, hsa-mir-26a-2, hsa-mir-7705, hsa-mir-6511a-2, hsa-mir-9903, hsa-mir-3666, hsa-mir-1302-2, hsa-mir-6089-1, hsa-mir-613

Level 2: binding at a promoter supported by high-throughput data (414):
hsa-let-7a-1, hsa-let-7d, hsa-let-7f-1, hsa-let-7g, hsa-let-7i, hsa-mir-103a-1, hsa-mir-103a-2, hsa-mir-106b, hsa-mir-107, hsa-mir-10b, hsa-mir-1180, hsa-mir-1182, hsa-mir-1204, hsa-mir-1226, hsa-mir-1227, hsa-mir-1229, hsa-mir-1233-1, hsa-mir-1233-2, hsa-mir-1237, hsa-mir-1238, hsa-mir-1250, hsa-mir-1254-1, hsa-mir-1255b-2, hsa-mir-1258, hsa-mir-1266,
hsa-mir-1268b, hsa-mir-1271, hsa-mir-1273c, hsa-mir-1273d, hsa-mir-1273f, hsa-mir-1273g, hsa-mir-1276, hsa-mir-1285-1, hsa-mir-1291, hsa-mir-1292, hsa-mir-1293, hsa-mir-1296, hsa-mir-1301, hsa-mir-1302-11, hsa-mir-1304, hsa-mir-1306, hsa-mir-1307, hsa-mir-1343, hsa-mir-140, hsa-mir-148b, hsa-mir-151a, hsa-mir-1537, hsa-mir-17, hsa-mir-182, hsa-mir-1825,
hsa-mir-183, hsa-mir-186, hsa-mir-18a, hsa-mir-1908, hsa-mir-1909, hsa-mir-1910, hsa-mir-1914, hsa-mir-196a-2, hsa-mir-198, hsa-mir-19a, hsa-mir-19b-1, hsa-mir-20a, hsa-mir-25, hsa-mir-2909, hsa-mir-29b-2, hsa-mir-29c, hsa-mir-3064, hsa-mir-31, hsa-mir-3115, hsa-mir-3116-1, hsa-mir-3120, hsa-mir-3121, hsa-mir-3128, hsa-mir-3133, hsa-mir-3135a,
hsa-mir-3136, hsa-mir-3137, hsa-mir-3138, hsa-mir-3140, hsa-mir-3146, hsa-mir-3150a, hsa-mir-3155a, hsa-mir-3160-1, hsa-mir-3162, hsa-mir-3173, hsa-mir-3176, hsa-mir-3177, hsa-mir-3179-1, hsa-mir-3179-4, hsa-mir-3181, hsa-mir-3184, hsa-mir-3198-1, hsa-mir-32, hsa-mir-320b-2, hsa-mir-326, hsa-mir-339, hsa-mir-33b, hsa-mir-340, hsa-mir-346, hsa-mir-3605,
hsa-mir-3607, hsa-mir-3609, hsa-mir-3614, hsa-mir-3616, hsa-mir-3618, hsa-mir-3620, hsa-mir-3652, hsa-mir-3653, hsa-mir-3654, hsa-mir-3657, hsa-mir-3658, hsa-mir-3680-1, hsa-mir-3680-2, hsa-mir-3688-2, hsa-mir-3691, hsa-mir-3692, hsa-mir-378g, hsa-mir-378j, hsa-mir-3916, hsa-mir-3936, hsa-mir-3939, hsa-mir-3941, hsa-mir-3942, hsa-mir-3944, hsa-mir-3973,
hsa-mir-3975, hsa-mir-423, hsa-mir-4257, hsa-mir-4292, hsa-mir-4308, hsa-mir-4320, hsa-mir-4326, hsa-mir-4422, hsa-mir-4424, hsa-mir-4427, hsa-mir-4434, hsa-mir-4438, hsa-mir-4444-1, hsa-mir-4448, hsa-mir-4453, hsa-mir-4458, hsa-mir-4467, hsa-mir-4470, hsa-mir-4479, hsa-mir-4498, hsa-mir-4499, hsa-mir-4503, hsa-mir-4504, hsa-mir-4519, hsa-mir-4523,
hsa-mir-4525, hsa-mir-4526, hsa-mir-4635, hsa-mir-4637, hsa-mir-4639, hsa-mir-4640, hsa-mir-4644, hsa-mir-4646, hsa-mir-4647, hsa-mir-4651, hsa-mir-4655, hsa-mir-4657, hsa-mir-4659a, hsa-mir-4663, hsa-mir-4664, hsa-mir-4666a, hsa-mir-4667, hsa-mir-4676, hsa-mir-4677, hsa-mir-4680, hsa-mir-4681, hsa-mir-4685, hsa-mir-4687, hsa-mir-4688, hsa-mir-4690,
hsa-mir-4691, hsa-mir-4700, hsa-mir-4701, hsa-mir-4707, hsa-mir-4720, hsa-mir-4721, hsa-mir-4722, hsa-mir-4723, hsa-mir-4727, hsa-mir-4728, hsa-mir-4730, hsa-mir-4733, hsa-mir-4738, hsa-mir-4741, hsa-mir-4742, hsa-mir-4744, hsa-mir-4748, hsa-mir-4749, hsa-mir-4751, hsa-mir-4761, hsa-mir-4762, hsa-mir-4771-2, hsa-mir-4782, hsa-mir-4784, hsa-mir-4786,
hsa-mir-4787, hsa-mir-4795, hsa-mir-4799, hsa-mir-4800, hsa-mir-4804, hsa-mir-491, hsa-mir-499a, hsa-mir-5000, hsa-mir-5001, hsa-mir-5006, hsa-mir-5009, hsa-mir-5047, hsa-mir-5089, hsa-mir-5090, hsa-mir-5091, hsa-mir-5092, hsa-mir-5094, hsa-mir-5095, hsa-mir-5096, hsa-mir-5190, hsa-mir-5192, hsa-mir-548ac, hsa-mir-548am, hsa-mir-548ar, hsa-mir-548au,
hsa-mir-548b, hsa-mir-548e, hsa-mir-548k, hsa-mir-548l, hsa-mir-548o-2, hsa-mir-548s, hsa-mir-550a-2, hsa-mir-550a-3, hsa-mir-553, hsa-mir-555, hsa-mir-5572, hsa-mir-558, hsa-mir-5581, hsa-mir-5582, hsa-mir-5587, hsa-mir-562, hsa-mir-564, hsa-mir-5687, hsa-mir-5690, hsa-mir-5697, hsa-mir-5699, hsa-mir-5706, hsa-mir-576, hsa-mir-578, hsa-mir-579,
hsa-mir-580, hsa-mir-583, hsa-mir-586, hsa-mir-590, hsa-mir-591, hsa-mir-597, hsa-mir-601, hsa-mir-6070, hsa-mir-6075, hsa-mir-6079, hsa-mir-6084, hsa-mir-611, hsa-mir-6125, hsa-mir-6132, hsa-mir-619, hsa-mir-620, hsa-mir-621, hsa-mir-623, hsa-mir-624, hsa-mir-625, hsa-mir-626, hsa-mir-630, hsa-mir-632, hsa-mir-636, hsa-mir-638,
hsa-mir-641, hsa-mir-644a, hsa-mir-647, hsa-mir-648, hsa-mir-6501, hsa-mir-6508, hsa-mir-6511a-1, hsa-mir-6511b-1, hsa-mir-6511b-2, hsa-mir-6512, hsa-mir-6514, hsa-mir-6515, hsa-mir-658, hsa-mir-664b, hsa-mir-671, hsa-mir-6717, hsa-mir-6727, hsa-mir-6728, hsa-mir-6729, hsa-mir-6732, hsa-mir-6734, hsa-mir-6735, hsa-mir-6739, hsa-mir-6740, hsa-mir-6741,
hsa-mir-6742, hsa-mir-6745, hsa-mir-6748, hsa-mir-6749, hsa-mir-6750, hsa-mir-6751, hsa-mir-6754, hsa-mir-6759, hsa-mir-6761, hsa-mir-6766, hsa-mir-6768, hsa-mir-6769a, hsa-mir-6770-1, hsa-mir-6770-3, hsa-mir-6775, hsa-mir-6776, hsa-mir-6777, hsa-mir-6778, hsa-mir-6780a, hsa-mir-6781, hsa-mir-6783, hsa-mir-6784, hsa-mir-6785, hsa-mir-6786, hsa-mir-6789,
hsa-mir-6790, hsa-mir-6793, hsa-mir-6797, hsa-mir-6801, hsa-mir-6802, hsa-mir-6803, hsa-mir-6804, hsa-mir-6806, hsa-mir-6807, hsa-mir-6816, hsa-mir-6818, hsa-mir-6819, hsa-mir-6821, hsa-mir-6822, hsa-mir-6824, hsa-mir-6825, hsa-mir-6826, hsa-mir-6827, hsa-mir-6829, hsa-mir-6832, hsa-mir-6837, hsa-mir-6838, hsa-mir-6839, hsa-mir-6840, hsa-mir-6847,
hsa-mir-6848, hsa-mir-6849, hsa-mir-6850, hsa-mir-6852, hsa-mir-6853, hsa-mir-6854, hsa-mir-6855, hsa-mir-6856, hsa-mir-6857, hsa-mir-6859-1, hsa-mir-6859-3, hsa-mir-6861, hsa-mir-6862-1, hsa-mir-6862-2, hsa-mir-6864, hsa-mir-6865, hsa-mir-6868, hsa-mir-6869, hsa-mir-6871, hsa-mir-6874, hsa-mir-6877, hsa-mir-6878, hsa-mir-6879, hsa-mir-6882, hsa-mir-6885,
hsa-mir-6888, hsa-mir-6889, hsa-mir-6890, hsa-mir-6892, hsa-mir-6893, hsa-mir-6894, hsa-mir-6895, hsa-mir-7106, hsa-mir-7108, hsa-mir-7110, hsa-mir-7111, hsa-mir-7113, hsa-mir-7114, hsa-mir-7150, hsa-mir-7161, hsa-mir-744, hsa-mir-761, hsa-mir-762, hsa-mir-765, hsa-mir-7706, hsa-mir-7851, hsa-mir-7976, hsa-mir-8055, hsa-mir-8064, hsa-mir-8073,
hsa-mir-8077, hsa-mir-8085, hsa-mir-92a-1, hsa-mir-93, hsa-mir-937, hsa-mir-939, hsa-mir-941-1, hsa-mir-941-2, hsa-mir-941-3, hsa-mir-941-4, hsa-mir-941-5, hsa-mir-942, hsa-mir-943, hsa-mir-96
